Disease: autosomal dominant intellectual developmental disorder 39
Species: Xenopus tropicalis
Database: Alliance of Genome Resources disease annotations
Description: An autosomal dominant intellectual developmental disorder that has material basis in an autosomal dominant heterozygous mutation in the MYT1L gene on chromosome 2p25.3.
Identifier: DOID:0070069
Synonyms: autosomal dominant mental retardation 39; autosomal dominant mental retardation 39, and obesity; autosomal dominant non-syndromic intellectual disability 39; INTELLECTUAL DISABILITY, AUTOSOMAL DOMINANT 39; MRD39; MYT1L-RELATED CONDITION
Parent terms: is a autosomal dominant intellectual developmental disorder
Evidence codes: IEA electronic annotation

Associated genes (1):
- myt1l (myelin transcription factor 1 like): implicated via orthology, IEA based on MYT1L (Hsa), Myt1l (Mmu)
